Gene group: Had family non-protein phosphatases (HAD-NPP)
Species: Drosophila melanogaster
Database: FlyBase gene groups
Identifier: FBgg0000256
Parent terms: subgroup of Phosphatases (PHOSASE)

Members (21):
- CG5577 (uncharacterized protein)
- CG15771 (uncharacterized protein)
- CG11291 (uncharacterized protein)
- Enoph (Enolase-phosphatase)
- CG5171 (uncharacterized protein)
- Tps1 (Trehalose-6-phosphate synthase 1)
- Nt5c (5' nucleotidase C)
- CG32488 (uncharacterized protein)
- CG10352 (uncharacterized protein)
- cN-IIIB (cytosolic 5'-nucleotidase IIIB)
- CG14212 (uncharacterized protein)
- Nt5a (5' nucleotidase A)
- CG17294 (uncharacterized protein)
- CG5567 (uncharacterized protein)
- CG15739 (uncharacterized protein)
- aay (astray)
- Nt5b (5' nucleotidase B)
- CG12237 (uncharacterized protein)
- CG32487 (uncharacterized protein)
- PNKP (Polynucleotide kinase 3'-phosphatase)
- CG2680 (uncharacterized protein)
